Organism: Mus musculus
Source: MSigDB 2026.2.Mm, Mammalian Phenotype Ontology

Members (124):
- 4933434E20Rik
- Acan (aggrecan)
- Actn4 (actinin alpha 4)
- Adamts3 (ADAM metallopeptidase with thrombospondin type 1 motif 3)
- Ank (progressive ankylosis)
- Apaf1 (apoptotic peptidase activating factor 1)
- Arl6 (ADP-ribosylation factor-like 6)
- B3glct (beta-3-glucosyltransferase)
- Baiap2 (brain-specific angiogenesis inhibitor 1-associated protein 2)
- Bbs5 (Bardet-Biedl syndrome 5)
- Bcl11b (B cell leukemia/lymphoma 11B)
- Bmp7 (bone morphogenetic protein 7)
- Bmper (BMP-binding endothelial regulator)
- Braf (B-Raf proto-oncogene, serine/threonine kinase)
- Brd2 (bromodomain containing 2)
- Cdon (cell adhesion associated, oncogene regulated)
- Cdx1 (caudal type homeobox 1)
- Chd7 (chromodomain helicase DNA binding protein 7)
- Chrd (chordin)
- Chtop (chromatin target of PRMT1)
- Cited2 (Cbp/p300-interacting transactivator, with Glu/Asp-rich carboxy-terminal domain, 2)
- Col2a1 (collagen, type II, alpha 1)
- Coro1c (coronin, actin binding protein 1C)
- Crkl (Crk like proto-oncogene, adaptor protein)
- Csgalnact1 (chondroitin sulfate N-acetylgalactosaminyltransferase 1)
- D930028M14Rik (RIKEN cDNA D930028M14 gene)
- Dbn1 (drebrin 1)
- Dhx35 (DEAH-box helicase 35)
- Disp1 (dispatched RND transporter family member 1)
- Dlx2 (distal-less homeobox 2)
- Dlx5 (distal-less homeobox 5)
- Dlx6 (distal-less homeobox 6)
- Dyrk2 (dual-specificity tyrosine phosphorylation regulated kinase 2)
- Ece1 (endothelin converting enzyme 1)
- Ednra (endothelin receptor type A)
- Enpp1 (ectonucleotide pyrophosphatase/phosphodiesterase 1)
- Evc (EvC ciliary complex subunit 1)
- Evc2 (EvC ciliary complex subunit 2)
- Eya1 (EYA transcriptional coactivator and phosphatase 1)
- Fgfr1 (fibroblast growth factor receptor 1)
- Fgfr2 (fibroblast growth factor receptor 2)
- Fgfr3 (fibroblast growth factor receptor 3)
- Fgfrl1 (fibroblast growth factor receptor-like 1)
- Fign (fidgetin)
- Foxc1 (forkhead box C1)
- Foxc2 (forkhead box C2)
- Foxn3 (forkhead box N3)
- Gas1 (growth arrest specific 1)
- Gas2l2 (growth arrest-specific 2 like 2)
- Gbx2 (gastrulation brain homeobox 2)
- Gli2 (GLI-Kruppel family member GLI2)
- Gli3 (GLI-Kruppel family member GLI3)
- Gm5544 (predicted gene 5544)
- Gsc (goosecoid homeobox)
- H13 (histocompatibility 13)
- Hapln1 (hyaluronan and proteoglycan link protein 1)
- Hectd1 (HECT domain E3 ubiquitin protein ligase 1)
- Hhat (hedgehog acyltransferase)
- Hmgxb3 (HMG box domain containing 3)
- Hoxa1 (homeobox A1)
- Hoxa2 (homeobox A2)
- Hoxd4 (homeobox D4)
- Idua (iduronidase, alpha-L)
- Ift56 (intraflagellar transport 56)
- Igf1r (insulin-like growth factor I receptor)
- Lama2 (laminin, alpha 2)
- Lmx1a (LIM homeobox transcription factor 1 alpha)
- Ltbp1 (latent transforming growth factor beta binding protein 1)
- Ltbp3 (latent transforming growth factor beta binding protein 3)
- Mafb (MAF bZIP transcription factor B)
- Memo1 (mediator of cell motility 1)
- Mir140 (microRNA 140)
- Mks1 (MKS transition zone complex subunit 1)
- Mn1 (Mn1 proto-oncogene, transcriptional regulator)
- Morc2a (microrchidia 2A)
- Nedd4 (neural precursor cell expressed, developmentally down-regulated 4)
- Nkx3-2 (NK3 homeobox 2)
- Nog (noggin)
- Nosip (nitric oxide synthase interacting protein)
- Npr2 (natriuretic peptide receptor 2)
- Nsun2 (NOL1/NOP2/Sun domain family member 2)
- Otx2 (orthodenticle homeobox 2)
- Pax3 (paired box 3)
- Pax8 (paired box 8)
- Pbx1 (pre B cell leukemia homeobox 1)
- Pdgfra (platelet derived growth factor receptor, alpha polypeptide)
- Pgap1 (post-GPI attachment to proteins 1)
- Pkdcc (protein kinase domain containing, cytoplasmic)
- Pou3f3 (POU domain, class 3, transcription factor 3)
- Pou3f4 (POU domain, class 3, transcription factor 4)
- Prrc2b (proline-rich coiled-coil 2B)
- Prtg (protogenin)
- Psen1 (presenilin 1)
- Ptch1 (patched 1)
- Pth1r (parathyroid hormone 1 receptor)
- Rarb (retinoic acid receptor, beta)
- Rarg (retinoic acid receptor, gamma)
- Rpgrip1l (Rpgrip1-like)
- Rpl38 (ribosomal protein L38)
- Runx2 (runt related transcription factor 2)
- S1pr2 (sphingosine-1-phosphate receptor 2)
- Sh3pxd2a (SH3 and PX domains 2A)
- Sh3pxd2b (SH3 and PX domains 2B)
- Six1 (sine oculis-related homeobox 1)
- Ski (ski proto-oncogene)
- Slc26a4 (solute carrier family 26, member 4)
- Smg1 (SMG1 nonsense mediated mRNA decay associated PI3K related kinase)
- Smg9 (SMG9 nonsense mediated mRNA decay factor)
- Sp3 (trans-acting transcription factor 3)
- Src (src proto-oncogene, non-receptor tyrosine kinase)
- Ssr2 (signal sequence receptor, beta)
- Tbx1 (T-box 1)
- Tbx10 (T-box 10)
- Tbx15 (T-box 15)
- Tcf15 (transcription factor 15)
- Tcf7l2 (transcription factor 7 like 2, T cell specific, HMG box)
- Tmem107 (transmembrane protein 107)
- Tmem53 (transmembrane protein 53)
- Tmem67 (transmembrane protein 67)
- Tnfrsf11b (tumor necrosis factor receptor superfamily, member 11b (osteoprotegerin))
- Trps1 (transcriptional repressor GATA binding 1)
- Tub (TUB bipartite transcription factor)
- Wnt9a (WNT family member 9A)
- Zeb1 (zinc finger E-box binding homeobox 1)

Gene list: MP_ABNORMAL_BASICRANIUM_MORPHOLOGY
any structural anomaly of the sloping floor of the cranial cavity that is comprised of parts of the ethmoidal, occipital and sphenoid bones
Exact source: MP:0010029
